Organism: Homo sapiens
Source: DisGeNET, curated associations
Class: Disease or Syndrome

Associated genes (4):
- CRYAA (crystallin alpha A): score 0.90; CTD, GENOMICS_ENGLAND, UNIPROT; 8 papers
- CRYGC (crystallin gamma C): score 0.31; GENOMICS_ENGLAND; 1 papers
- CRYGD (crystallin gamma D): score 0.31; GENOMICS_ENGLAND; 1 papers
- PITX3 (paired like homeodomain 3): score 0.30; GENOMICS_ENGLAND; 1 papers

Disease: CATARACT, AUTOSOMAL DOMINANT
UMLS: C1858679
